Organism: Danio rerio
Source: FishEnrichr library GO Biological Process 2018
Set type: genes annotated to a Gene Ontology biological process

Genes (9):
- abce1 (ATP binding cassette subfamily E member 1)
- etf1a (eukaryotic translation termination factor 1a)
- etf1b (eukaryotic translation termination factor 1b)
- gspt1 (G1 to S phase transition 1)
- gspt1l (G1 to S phase transition 1, like)
- mrpl58 (mitochondrial ribosomal protein L58)
- mtrf1 (mitochondrial translational release factor 1)
- mtrf1l (mitochondrial translational release factor 1-like)
- si:ch211-275j6

Set: translational termination (GO:0006415)
